cellular response to nitrogen starvation
Dictyostelium discoideum, Gene Ontology annotations

Any process that results in a change in state or activity of a cell (in terms of movement, secretion, enzyme production, gene expression, etc.) as a result of deprivation of nitrogen.

Identifier: GO:0006995
Parent terms: is a cellular response to starvation; is a cellular response to nitrogen levels
Aspect: biological process
Evidence codes: IBA biological aspect of ancestor; IMP mutant phenotype

Genes annotated directly (7):
- atg5 (autophagy protein 5): acts upstream of or within, IMP PMID:12626495 | involved in, IBA
- atg6B (autophagy protein Apg6 family protein): involved in, IBA
- atg8 (autophagy protein 8): acts upstream of or within, IMP PMID:14736886 | involved in, IBA
- atg6A (autophagy protein 6): acts upstream of or within, IMP PMID:14736886 | involved in, IBA
- atg1 (ULK family protein kinase): acts upstream of or within, IMP PMID:14736886
- atg7 (E1-like enzyme family protein): acts upstream of or within, IMP PMID:12626495 | involved in, IBA
- DDB_G0290491 (MAP1-LC3 domain-containing protein): involved in, IBA
